Relations of Homo sapiens UCKL1 in MSigDB transcription factor motif sets, through Pathway Commons

UCKL1 has its expression controlled by CUX1; ETS2; FOXF2; FOXJ2; FOXL1; LEF1; MECOM; ONECUT1; PBX1; POU2F1; ZEB1.